Organism: Xenopus tropicalis
Source: Gene Ontology annotations
Aspect: cellular component
Evidence codes: ISS sequence or structural similarity

Genes annotated directly (2):
- rsph6a: part of, ISS
- rsph9: part of, ISS

GO term: radial spoke head
Protein complex forming portion of the radial spoke that is orthogonal to the elongated stalk and which projects towards the central pair of microtubules within the ciliary or flagellum axoneme.
Identifier: GO:0001535
Synonyms: radial spokehead
Parent terms: is a protein-containing complex; part of radial spoke
